Organism: Rattus norvegicus
Source: Gene Ontology annotations
Aspect: molecular function
Evidence codes: ISO sequence orthology

Genes annotated directly (1):
- Calcr: enables, ISO

Further genes annotated to more specific terms (6):
Ackr5, Calcrl, Crcp, Ramp1, Ramp2, Ramp3

GO term: calcitonin family receptor activity
Combining with any member of the calcitonin family (e.g. adrenomedullin, adrenomedullin 2 (intermedin), amylin, calcitonin and calcitonin gene-related peptides (CGRPs)) to initiate a change in cell activity.
Identifier: GO:0097642
Parent terms: is a G protein-coupled peptide receptor activity
Child terms with annotated genes: adrenomedullin receptor activity (4); calcitonin gene-related peptide receptor activity (4); calcitonin receptor activity (2); amylin receptor activity (3)
